Gene list: Norovirus Hu/GII.4/NIHIC17.1/2012/USA NTPase (gene: POL)
Species: Homo sapiens
Database: Enrichr library Virus-Host PPI P-HIPSTer 2020
Set type: human proteins that interact, or are predicted to interact, with a virus or viral protein
Resource: http://phipster.org/

Genes (17):
BRCA1 CBX5 GRB2 PKM RFC5 RUVBL1 SRC STAT1 STAT3 TK1 VCP YWHAB YWHAE YWHAG YWHAH YWHAQ YWHAZ
